# hsa-miR-4443

Organism: Homo sapiens
Source: DIANA-TarBase v9

Targets supported by HITS-CLIP (8):
ZNF292, PHC2, UBN1, RPS6KA5, C8orf34, PRRT2, NUFIP2, PLXNA2

Targets supported by PAR-CLIP (36):
BMP2K, CD81, CNDP2, DELE1, DYNC1H1, H4C4, HLA-DPA1, HSPA2, IPO7, LNPK, MDM4, MTOR, NDFIP2, NLK, NOL7, NONO, NSD2, NSMCE4A, PANK3, PCBP1, POU2AF1, QSER1, RASGRP3, SACK1D, SFPQ,
SLC7A6, SP1, TMEM207, TNRC6B, TPP2, TRIM66, TTC28, VIRMA, ZC3H10, ZKSCAN1, ZNF318
